nervous system process involved in regulation of systemic arterial blood pressure
Homo sapiens, Gene Ontology annotations

The regulation of blood pressure mediated by detection of stimuli and a neurological response.

Identifier: GO:0001976
Synonyms: blood pressure regulation by neurological process; neurological process involved in regulation of systemic arterial blood pressure; neurological system process involved in regulation of systemic arterial blood pressure
Parent terms: is a nervous system process; part of regulation of systemic arterial blood pressure
Child terms with annotated genes: regulation of systemic arterial blood pressure by chemoreceptor signaling (1); regulation of systemic arterial blood pressure by ischemic conditions (1); brain renin-angiotensin system (2); regulation of systemic arterial blood pressure by neurotransmitter (2)
Aspect: biological process
Evidence codes: IDA direct assay; ISS sequence or structural similarity

Genes annotated directly (2):
- CALCA (calcitonin related polypeptide alpha): acts upstream of or within, IDA PMID:10642343
- DRD2 (dopamine receptor D2): involved in, ISS

Further genes annotated to more specific terms (6):
- KCNK3 (potassium two pore domain channel subfamily K member 3)
- ACE2 (angiotensin converting enzyme 2)
- SOD2 (superoxide dismutase 2)
- CARTPT (CART prepropeptide)
- TNNI3 (troponin I3, cardiac type)
- TACR1 (tachykinin receptor 1)
